CTP metabolic process
Gallus gallus, Gene Ontology annotations

The chemical reactions and pathways involving CTP, cytidine triphosphate.

Identifier: GO:0046036
Synonyms: CTP metabolism
Parent terms: is a nucleoside triphosphate metabolic process; is a pyrimidine ribonucleoside triphosphate metabolic process; is a pyrimidine ribonucleotide metabolic process
Child terms with annotated genes: CTP biosynthetic process (12); CTP catabolic process (1)
Aspect: biological process
Evidence codes: IBA biological aspect of ancestor; IEA electronic annotation

Genes annotated directly (2):
- ENTPD7 (ectonucleoside triphosphate diphosphohydrolase 7): involved in, IBA
- ENTPD4 (ectonucleoside triphosphate diphosphohydrolase 4): involved in, IBA; IEA

Further genes annotated to more specific terms (12):
CTPS1, CTPS2, NME1, NME2, NME3, NME5, NME6, NME7, NME8, UCK1, UCK2, UMPS
